# PTPRK

Organism: Homo sapiens
Source: miEAA, NPInter mature

microRNAs (50):
- hsa-miR-215-5p
- hsa-miR-583
- hsa-miR-29c-3p
- hsa-miR-556-3p
- hsa-miR-2276-3p
- hsa-miR-22-3p
- hsa-miR-24-1-5p
- hsa-miR-3065-3p
- hsa-miR-19b-1-5p
- hsa-miR-501-3p
- hsa-miR-382-3p
- hsa-miR-514a-3p
- hsa-miR-192-3p
- hsa-miR-613
- hsa-miR-3128
- hsa-miR-29b-2-5p
- hsa-miR-877-3p
- hsa-miR-502-3p
- hsa-miR-1272
- hsa-miR-888-3p
- hsa-miR-3142
- hsa-miR-29a-3p
- hsa-miR-218-1-3p
- hsa-miR-1277-3p
- hsa-miR-4272
- hsa-miR-514b-3p
- hsa-miR-1322
- hsa-miR-591
- hsa-miR-4289
- hsa-miR-615-3p
- hsa-miR-619-3p
- hsa-miR-1-3p
- hsa-miR-767-3p
- hsa-miR-130a-3p
- hsa-miR-96-3p
- hsa-miR-4275
- hsa-miR-493-3p
- hsa-miR-1305
- hsa-miR-548l
- hsa-miR-206
- hsa-miR-19a-3p
- hsa-miR-662
- hsa-miR-1197
- hsa-miR-936
- hsa-miR-34a-3p
- hsa-miR-654-3p
- hsa-miR-558
- hsa-miR-425-3p
- hsa-miR-149-3p
- hsa-miR-3160-3p
